PMC9987802-pone.0282564.s002.xlsx-ETAvsHD up-GeneSymbol
Homo sapiens, Enrichr library Rummagene signatures

Study: PMC9987802
Set type: gene sets mined from supplementary tables of open-access papers
Resource: https://rummagene.com/

Labelled up (64):
RAB11FIP4, ADAP2, ZNF362, FAM209A, JUNB, CCND3, ZNF683, CH25H, RCSD1, PRSS36, ABHD8, RASA4, IGLL5, FOLR2, VSIR, TMEM119, EPB42, FBXL16, H1-10, HP, RPP30, DENND6A, NACC2, FOLR3, CA5B,
HMGB2, FKBP5, LRRD1, GZF1, RIN1, LEF1, BCL11A, HPR, RNF141, ADD2, SLC16A5, FAM209B, SIK1, RAB11FIP1, NLRP3, SNAI1, SYF2, IGLL1, LYRM9, ID1, ATF7IP2, THRA, ZRSR2, CTSG, H1-3,
AHNAK, CDKN2D, FAM117B, FOS, IL6, RNF135, ZRSR2P1, APBA2, RASA4B, BAMBI, FBXO32, MARVELD1, NEURL1, ABCD3
